Organism: Rattus norvegicus
Source: Gene Ontology annotations
Aspect: biological process
Evidence codes: ISO sequence orthology

Genes annotated directly (2):
- Dtymk (deoxythymidylate kinase): involved in, ISO
- Tk1: involved in, ISO

GO term: thymidine biosynthetic process
The chemical reactions and pathways resulting in the formation of thymidine, deoxyribosylthymine thymine 2-deoxyriboside, a deoxynucleoside very widely distributed but occurring almost entirely as phosphoric esters in deoxynucleotides and deoxyribonucleic acid, DNA.
Identifier: GO:0046105
Synonyms: deoxyribosylthymine biosynthesis; deoxyribosylthymine biosynthetic process; thymidine anabolism; thymidine biosynthesis; thymidine formation; thymidine synthesis
Parent terms: is a thymidine metabolic process; is a pyrimidine deoxyribonucleoside biosynthetic process
